# Bounding pulse

Organism: Homo sapiens
Source: Human Phenotype Ontology gene annotations

Increased amplitude (strength) of the pulse.

Genes with this phenotype in their diseases (1):
- RASA1 (RAS p21 protein activator 1): Parkes Weber syndrome (ORPHA:90307, frequent)

Identifier: HP:0032555
Parent terms: is a Abnormal pulse
